PHTHALIC ACID
Homo sapiens, Probes & Drugs

Targets (6):
- ALDH1A1 (aldehyde dehydrogenase 1 family member A1): biochemical pActivity 4.55
- ALOX15 (arachidonate 15-lipoxygenase): biochemical pActivity 4.4
- PPO1: biochemical pActivity 4.0
- PPO2: biochemical pActivity 4.0
- PPO3: biochemical pActivity 4.0
- PPO4: biochemical pActivity 4.0
